Gene list: NCI-H1581
Species: Homo sapiens
Database: Enrichr library DepMap WG CRISPR Screens Broad CellLines 2019
Set type: genes whose CRISPR knockout reduces the fitness of a cancer cell line
Resource: https://depmap.org/

Genes (329):
TAF3, SLC3A2, BORCS8, NDUFS8, VPS53, ATP5F1A, TAF6L, ATP5PB, MRPL58, FSAF1, DDA1, MRPL37, MTRNR2L1, RAB18, EMC6, TAMALIN, PSPC1, DNM1, ASPM, SNRPB2, APOC1, ZNF33B, DNAAF5, PHIP, RBX1,
NDUFA13, MRPL22, HS6ST1, ZNF506, PTAR1, CSDE1, VPS54, CLK2, EXT2, REXO2, AMBRA1, CHLSN, UPF3A, DPPA5, PDCD6IP, PLGLB2, KXD1, GOLGA6L6, NUFIP1, UBE2S, RBM18, GPATCH1, PCED1B, ZNF629, CEP152,
TRIT1, CCDC144NL, YPEL3, TVP23C, NUP58, TRAF2, NIPBL, VPS39, GADD45GIP1, MRPL47, SUCO, SLC30A9, FGFR2, COX18, EGLN2, MOK, VPS52, SPNS1, PARN, TUBA3D, SLC38A2, H2AC18, EIF4E2, DNAJA1, EP300,
GTF2F1, VKORC1L1, GPHRA, COG7, EPC2, TUBB4A, XYLT2, TSC22D2, LCE1E, DDX19B, ITGAV, COG6, BRPF1, LARP4, DIDO1, SLC39A10, AP3B1, POLR1G, TRUB2, DERL2, TAF12, DDI2, OTX1, PDE12, SNRPA,
HIGD2A, DMKN, GTF2H2, SLC1A5, TRNAU1AP, WDR54, ACOT12, RPUSD3, FZR1, PGM5, STT3B, PGLS, CAMLG, TMEM240, FAM219A, CRX, NDUFB9, SLC35B2, MGAT1, RNF103, MEX3A, CENPP, UBE2C, LLPH, NDUFAF1,
PDCL, CDK5RAP2, LCMT1, RAB10, NDUFV2, ATP5PF, PTMA, MINDY2, POLG, C12orf56, DNMT1, COMMD8, KCNJ4, RPL13A, RAC3, MRPL48, ARMC6, CTDNEP1, SREBF1, NUDT16L1, ST20, ADNP, UBE2J2, VPS36, MEN1,
CEPT1, TOMM70, PHF2, CGGBP1, NDUFA10, PPME1, CEP55, GTPBP10, DHX30, PCNT, PRODH2, ADAR, UBE2K, RPUSD4, PA2G4, DIAPH1, NPIPA5, ELMO2, BRD8, PSAT1, CHTOP, LDB1, CHAMP1, KIF20A, APC,
MRPL24, WASHC3, GON4L, ZSWIM7, NDUFS3, MRPS18C, SREK1, USP18, MARCHF5, RER1, ABCG1, GLRX3, CCP110, CTU1, ELP4, UQCC1, STMN1, MRPL46, CPAMD8, EXT1, ZNF658, LINC02875, SDF2L1, KLHL3, DPY30,
NPIPB5, EIF3J, TRIM37, NDUFB3, RHOA, ATP5MG, MRM3, SLX9, AHCYL1, DPM3, NFATC2IP, CTDSP1, TUFM, BCL2L2, RITA1, RAPGEF1, TCF7L2, ARHGEF7, PIAS1, OR7G2, DYRK1A, SAMD4B, BTAF1, TNPO1, SURF4,
DNAJC13, POC1A, ATXN7L3, ZNF174, PCDHA13, PTDSS1, CYP4F11, UQCC2, OBP2A, ZBTB7A, NPC1L1, XRCC4, TBP, IGSF3, PRAMEF5, GATAD2A, NGLY1, ARSI, SPAG5, TEPSIN, VDAC1, MRPL1, UCHL5, CARS2, SPRING1,
PRPF39, ARHGAP9, TAF4, GDF1, PALB2, MRPS28, DACT3, GPI, ZNF699, VPS45, KCNA10, CTNNB1, COQ5, SUPT20H, MED27, ACSL3, NOA1, MSRB1, ARMC5, OR3A3, TAF5L, CPAP, LIN54, FCGR1BP, COX10,
PMM2, ZNF155, UQCR10, CS, RBSN, COQ7, WDR83, TBC1D28, EXOC2, EBI3, PAGR1, YPEL1, NFE2L3, TUBD1, SDHAF1, ZEB2, RFC1, CABIN1, MTERF4, USE1, NSUN4, KLF1, VPS72, ATP5PO, MRPL23,
PPP2R2A, ISL1, ATF1, SH3RF2, TTF1, TXNDC17, UBE2G2, MATR3, MRPS2, ASF1B, OGDH, MALSU1, ADAT3, COX6B1, RC3H1, LENG1, LPAR2, NDUFA9, GAS1, CHTF18, NDUFB7, NPIPB6, GOLGA8N, MRM2, CHD7,
MRPL51, KHSRP, C19orf25, WBP4
